monooxygenase activity (GO:0004497)
Homo sapiens, miEAA, GO Annotations indirect mature

microRNAs (436):
hsa-let-7b-5p, hsa-let-7e-5p, hsa-miR-103a-3p, hsa-miR-106a-5p, hsa-miR-106b-5p, hsa-miR-107, hsa-miR-10a-5p, hsa-miR-10b-3p, hsa-miR-10b-5p, hsa-miR-1178-3p, hsa-miR-1200, hsa-miR-122-5p, hsa-miR-1224-3p, hsa-miR-1231, hsa-miR-1233-5p, hsa-miR-124-3p, hsa-miR-1247-5p, hsa-miR-1253, hsa-miR-1270, hsa-miR-1273h-5p, hsa-miR-1277-5p, hsa-miR-128-3p, hsa-miR-1285-3p, hsa-miR-1292-3p, hsa-miR-1293,
hsa-miR-1302, hsa-miR-130b-3p, hsa-miR-132-3p, hsa-miR-134-3p, hsa-miR-141-3p, hsa-miR-143-3p, hsa-miR-145-5p, hsa-miR-1468-3p, hsa-miR-146a-5p, hsa-miR-146b-5p, hsa-miR-1470, hsa-miR-147a, hsa-miR-148a-5p, hsa-miR-148b-5p, hsa-miR-149-3p, hsa-miR-149-5p, hsa-miR-150-5p, hsa-miR-151a-3p, hsa-miR-155-5p, hsa-miR-15a-5p, hsa-miR-15b-5p, hsa-miR-16-5p, hsa-miR-17-5p, hsa-miR-181a-2-3p, hsa-miR-185-5p,
hsa-miR-186-3p, hsa-miR-186-5p, hsa-miR-187-5p, hsa-miR-188-5p, hsa-miR-1908-5p, hsa-miR-190a-3p, hsa-miR-1911-3p, hsa-miR-192-3p, hsa-miR-192-5p, hsa-miR-195-5p, hsa-miR-196a-3p, hsa-miR-197-3p, hsa-miR-197-5p, hsa-miR-19a-3p, hsa-miR-19b-3p, hsa-miR-200a-3p, hsa-miR-200a-5p, hsa-miR-200b-3p, hsa-miR-200b-5p, hsa-miR-200c-3p, hsa-miR-200c-5p, hsa-miR-204-3p, hsa-miR-208a-5p, hsa-miR-208b-5p, hsa-miR-20a-3p,
hsa-miR-20a-5p, hsa-miR-20b-5p, hsa-miR-21-5p, hsa-miR-211-3p, hsa-miR-2115-5p, hsa-miR-219b-5p, hsa-miR-221-3p, hsa-miR-221-5p, hsa-miR-223-5p, hsa-miR-25-3p, hsa-miR-25-5p, hsa-miR-26b-5p, hsa-miR-27a-3p, hsa-miR-27b-3p, hsa-miR-296-3p, hsa-miR-297, hsa-miR-29a-3p, hsa-miR-302a-3p, hsa-miR-302b-3p, hsa-miR-302c-3p, hsa-miR-302d-3p, hsa-miR-302e, hsa-miR-3074-5p, hsa-miR-30b-3p, hsa-miR-3120-5p,
hsa-miR-3124-3p, hsa-miR-3127-5p, hsa-miR-3128, hsa-miR-3132, hsa-miR-3136-5p, hsa-miR-3147, hsa-miR-3148, hsa-miR-3150b-3p, hsa-miR-3151-5p, hsa-miR-3154, hsa-miR-3157-3p, hsa-miR-3161, hsa-miR-3170, hsa-miR-3180-5p, hsa-miR-3185, hsa-miR-3187-5p, hsa-miR-3190-5p, hsa-miR-3191-5p, hsa-miR-3192-5p, hsa-miR-32-5p, hsa-miR-320a-3p, hsa-miR-335-5p, hsa-miR-340-5p, hsa-miR-342-3p, hsa-miR-342-5p,
hsa-miR-3529-5p, hsa-miR-3614-5p, hsa-miR-363-3p, hsa-miR-363-5p, hsa-miR-3662, hsa-miR-3664-5p, hsa-miR-3665, hsa-miR-367-3p, hsa-miR-3671, hsa-miR-3689a-3p, hsa-miR-3689b-3p, hsa-miR-3689c, hsa-miR-3689d, hsa-miR-369-3p, hsa-miR-3690, hsa-miR-3692-3p, hsa-miR-3692-5p, hsa-miR-372-3p, hsa-miR-373-3p, hsa-miR-374a-5p, hsa-miR-374b-5p, hsa-miR-374c-5p, hsa-miR-375-3p, hsa-miR-377-3p, hsa-miR-377-5p,
hsa-miR-378a-3p, hsa-miR-378a-5p, hsa-miR-379-5p, hsa-miR-3912-5p, hsa-miR-3924, hsa-miR-3926, hsa-miR-3934-5p, hsa-miR-3942-5p, hsa-miR-3976, hsa-miR-410-3p, hsa-miR-411-5p, hsa-miR-424-5p, hsa-miR-4251, hsa-miR-4252, hsa-miR-4253, hsa-miR-4254, hsa-miR-4270, hsa-miR-4279, hsa-miR-4287, hsa-miR-4288, hsa-miR-429, hsa-miR-4293, hsa-miR-4294, hsa-miR-4298, hsa-miR-4306,
hsa-miR-4314, hsa-miR-4324, hsa-miR-4325, hsa-miR-4329, hsa-miR-4425, hsa-miR-4436a, hsa-miR-4438, hsa-miR-4439, hsa-miR-4441, hsa-miR-4447, hsa-miR-4466, hsa-miR-4472, hsa-miR-4483, hsa-miR-4484, hsa-miR-4504, hsa-miR-4513, hsa-miR-4514, hsa-miR-452-5p, hsa-miR-4524a-3p, hsa-miR-4524a-5p, hsa-miR-4524b-3p, hsa-miR-4524b-5p, hsa-miR-4537, hsa-miR-455-3p, hsa-miR-4644,
hsa-miR-4646-5p, hsa-miR-4651, hsa-miR-4664-5p, hsa-miR-4667-3p, hsa-miR-4668-5p, hsa-miR-4676-3p, hsa-miR-4677-3p, hsa-miR-4679, hsa-miR-4680-5p, hsa-miR-4683, hsa-miR-4685-3p, hsa-miR-4690-5p, hsa-miR-4692, hsa-miR-4703-5p, hsa-miR-4707-5p, hsa-miR-4711-3p, hsa-miR-4716-5p, hsa-miR-4728-5p, hsa-miR-4730, hsa-miR-4731-5p, hsa-miR-4736, hsa-miR-4740-5p, hsa-miR-4747-5p, hsa-miR-4751, hsa-miR-4757-5p,
hsa-miR-4768-5p, hsa-miR-4772-3p, hsa-miR-4773, hsa-miR-4781-3p, hsa-miR-4784, hsa-miR-4787-5p, hsa-miR-4793-3p, hsa-miR-488-3p, hsa-miR-488-5p, hsa-miR-491-5p, hsa-miR-497-3p, hsa-miR-497-5p, hsa-miR-498-5p, hsa-miR-5000-3p, hsa-miR-5007-5p, hsa-miR-500a-5p, hsa-miR-501-3p, hsa-miR-501-5p, hsa-miR-5011-5p, hsa-miR-502-3p, hsa-miR-503-5p, hsa-miR-504-3p, hsa-miR-506-5p, hsa-miR-508-5p, hsa-miR-5088-3p,
hsa-miR-5089-5p, hsa-miR-5090, hsa-miR-510-3p, hsa-miR-511-3p, hsa-miR-511-5p, hsa-miR-512-3p, hsa-miR-513a-5p, hsa-miR-516a-3p, hsa-miR-516b-3p, hsa-miR-5186, hsa-miR-5188, hsa-miR-5189-5p, hsa-miR-518a-5p, hsa-miR-5193, hsa-miR-5195-3p, hsa-miR-5196-5p, hsa-miR-519d-3p, hsa-miR-520a-3p, hsa-miR-520b-3p, hsa-miR-520c-3p, hsa-miR-520d-3p, hsa-miR-520e-3p, hsa-miR-520g-3p, hsa-miR-520h, hsa-miR-526b-3p,
hsa-miR-527, hsa-miR-541-3p, hsa-miR-544b, hsa-miR-548aj-5p, hsa-miR-548an, hsa-miR-548aw, hsa-miR-548e-5p, hsa-miR-548f-5p, hsa-miR-548g-5p, hsa-miR-548s, hsa-miR-548x-5p, hsa-miR-552-3p, hsa-miR-5572, hsa-miR-5580-3p, hsa-miR-5580-5p, hsa-miR-5587-3p, hsa-miR-5589-5p, hsa-miR-562, hsa-miR-567, hsa-miR-5692b, hsa-miR-5692c, hsa-miR-5694, hsa-miR-5697, hsa-miR-5739, hsa-miR-574-5p,
hsa-miR-587, hsa-miR-589-3p, hsa-miR-589-5p, hsa-miR-599, hsa-miR-607, hsa-miR-608, hsa-miR-6086, hsa-miR-612, hsa-miR-6134, hsa-miR-619-5p, hsa-miR-620, hsa-miR-627-3p, hsa-miR-630, hsa-miR-632, hsa-miR-646, hsa-miR-6499-3p, hsa-miR-6502-3p, hsa-miR-6504-3p, hsa-miR-6506-5p, hsa-miR-6509-3p, hsa-miR-6512-3p, hsa-miR-6516-5p, hsa-miR-654-5p, hsa-miR-655-3p, hsa-miR-655-5p,
hsa-miR-660-3p, hsa-miR-661, hsa-miR-663a, hsa-miR-665, hsa-miR-6720-5p, hsa-miR-6721-5p, hsa-miR-6728-3p, hsa-miR-6731-5p, hsa-miR-6732-3p, hsa-miR-6737-5p, hsa-miR-6742-5p, hsa-miR-6744-3p, hsa-miR-6745, hsa-miR-6747-5p, hsa-miR-6748-5p, hsa-miR-6749-5p, hsa-miR-675-5p, hsa-miR-6752-5p, hsa-miR-6754-5p, hsa-miR-6756-5p, hsa-miR-6757-5p, hsa-miR-6758-3p, hsa-miR-6758-5p, hsa-miR-6760-3p, hsa-miR-6760-5p,
hsa-miR-6763-3p, hsa-miR-6766-5p, hsa-miR-6768-3p, hsa-miR-6769a-5p, hsa-miR-6769b-5p, hsa-miR-6770-5p, hsa-miR-6775-5p, hsa-miR-6778-3p, hsa-miR-6778-5p, hsa-miR-6779-5p, hsa-miR-6780a-5p, hsa-miR-6780b-3p, hsa-miR-6785-5p, hsa-miR-6786-3p, hsa-miR-6787-5p, hsa-miR-6796-5p, hsa-miR-6799-5p, hsa-miR-6800-3p, hsa-miR-6804-5p, hsa-miR-6808-5p, hsa-miR-6809-3p, hsa-miR-6812-5p, hsa-miR-6819-5p, hsa-miR-6823-5p, hsa-miR-6826-5p,
hsa-miR-6830-3p, hsa-miR-6832-5p, hsa-miR-6833-3p, hsa-miR-6838-5p, hsa-miR-6842-5p, hsa-miR-6844, hsa-miR-6849-3p, hsa-miR-6850-5p, hsa-miR-6851-5p, hsa-miR-6855-3p, hsa-miR-6855-5p, hsa-miR-6856-5p, hsa-miR-6857-3p, hsa-miR-6860, hsa-miR-6862-5p, hsa-miR-6866-3p, hsa-miR-6867-3p, hsa-miR-6867-5p, hsa-miR-6873-3p, hsa-miR-6874-3p, hsa-miR-6878-3p, hsa-miR-6880-5p, hsa-miR-6881-5p, hsa-miR-6883-5p, hsa-miR-6885-3p,
hsa-miR-6886-3p, hsa-miR-6888-3p, hsa-miR-6893-5p, hsa-miR-7106-5p, hsa-miR-711, hsa-miR-7110-5p, hsa-miR-7113-3p, hsa-miR-7151-3p, hsa-miR-7152-5p, hsa-miR-7153-5p, hsa-miR-7154-3p, hsa-miR-7162-3p, hsa-miR-7162-5p, hsa-miR-744-5p, hsa-miR-7515, hsa-miR-759, hsa-miR-765, hsa-miR-766-3p, hsa-miR-767-5p, hsa-miR-7702, hsa-miR-7703, hsa-miR-7847-3p, hsa-miR-8073, hsa-miR-8084, hsa-miR-8085,
hsa-miR-874-3p, hsa-miR-892c-3p, hsa-miR-92a-2-5p, hsa-miR-92a-3p, hsa-miR-92b-3p, hsa-miR-93-5p, hsa-miR-938, hsa-miR-939-3p, hsa-miR-940, hsa-miR-9500, hsa-miR-99a-5p
